Organism: Homo sapiens
Source: Enrichr library PFOCR Pathways 2023
Set type: genes read from a pathway figure of a published paper
Resource: https://pfocr.wikipathways.org/

Genes (12):
- FLNB (filamin B)
- SDHA (succinate dehydrogenase complex flavoprotein subunit A)
- SLC38A1 (solute carrier family 38 member 1)
- DLAT (dihydrolipoamide S-acetyltransferase)
- SLC7A5 (solute carrier family 7 member 5)
- SLC2A12 (solute carrier family 2 member 12)
- HIF1A (hypoxia inducible factor 1 subunit alpha)
- DLD (dihydrolipoamide dehydrogenase)
- ARRB1 (arrestin beta 1)
- SLC1A5 (solute carrier family 1 member 5)
- IDH1 (isocitrate dehydrogenase (NADP(+)) 1)
- FH (fumarate hydratase)

Gene set: PMC4194125 F8
Study: PMC4194125
